Organism: Caenorhabditis elegans
Source: Alliance of Genome Resources disease annotations
Evidence codes: IEA electronic annotation

Associated genes (2):
- zipt-7.2 (Zinc transporter zipt-7.2): implicated via orthology, IEA based on SLC39A7 (Hsa)
- zipt-7.1 (Zinc transporter zipt-7.1): implicated via orthology, IEA based on SLC39A7 (Hsa)

Disease: agammaglobulinemia 9
An agammaglobulinemia that is characterized by recurrent bacterial infections associated with agammaglobulinemia and absence of circulating B cells and that has material basis in homozygous or compound heterozygous mutation in the SLC39A7 gene on chromosome 6p21.
Identifier: DOID:0081141
Synonyms: Agammaglobulinemia 9, Autosomal Recessive; agammaglobulinemia, autosomal recessive, due to SLC39A7 defect; AGM9; SLC39A7-RELATED CONDITION
Parent terms: is a autosomal recessive disease; is a agammaglobulinemia
